Organism: Homo sapiens
Source: Enrichr library Rare Diseases GeneRIF Gene Lists
Set type: genes associated with a disease
Resource: https://www.ncbi.nlm.nih.gov/gene/about-generif

Genes (21):
- SCN8A (sodium voltage-gated channel alpha subunit 8)
- SHMT1 (serine hydroxymethyltransferase 1)
- PNPO (pyridoxamine 5'-phosphate oxidase)
- ALPL (alkaline phosphatase, biomineralization associated)
- AGXT (alanine--glyoxylate aminotransferase)
- STXBP1 (syntaxin binding protein 1)
- MTHFR (methylenetetrahydrofolate reductase)
- ALDH7A1 (aldehyde dehydrogenase 7 family member A1)
- SLC9A6 (solute carrier family 9 member A6)
- OAT (ornithine aminotransferase)
- SCN1A (sodium voltage-gated channel alpha subunit 1)
- FADS2 (fatty acid desaturase 2)
- PLPBP (pyridoxal phosphate binding protein)
- SCN2A (sodium voltage-gated channel alpha subunit 2)
- PCDH19 (protocadherin 19)
- FADS1 (fatty acid desaturase 1)
- RBP4 (retinol binding protein 4)
- KCNQ2 (potassium voltage-gated channel subfamily Q member 2)
- ALAS1 (5'-aminolevulinate synthase 1)
- CBS (cystathionine beta-synthase)
- CTH (cystathionine gamma-lyase)

Gene set: Pyridoxine deficiency
